Kinome_2923
Homo sapiens, DSigDB

Evidence: kinase inhibitor profiling, Roche panel

Targets (1):
- CHEK1 (checkpoint kinase 1): Ki 12.5893 nM
